# response to pyrethroid (GO:0046684)

Organism: Mus musculus
Source: miEAA, GO Annotations indirect mature

microRNAs (16):
- mmu-miR-671-5p
- mmu-miR-5135
- mmu-miR-495-3p
- mmu-miR-743a-3p
- mmu-miR-743b-3p
- mmu-miR-669d-5p
- mmu-miR-9-5p
- mmu-miR-1199-5p
- mmu-miR-9-3p
- mmu-miR-298-5p
- mmu-miR-7b-5p
- mmu-miR-3089-5p
- mmu-miR-1192
- mmu-miR-490-3p
- mmu-miR-709
- mmu-miR-1195
